# Cancer cell, Blood, Melanoma (circulating)

Organism: Homo sapiens
Source: CellMarker 2.0
Tissue: Blood
Condition: Melanoma (circulating)

Marker genes (1):
- HLA-ABC: experiment (PMID 26415609)

Cell Ontology: CL:0001064
Papers: Isolation of Circulating Melanoma Cells. Methods in molecular biology (Clifton, N.J.) 2015 (PMID 26415609)
